# negative regulation of viral genome replication

Organism: Xenopus laevis
Source: Gene Ontology annotations
Aspect: biological process
Evidence codes: ISS sequence or structural similarity

Any process that stops, prevents, or reduces the frequency, rate or extent of viral genome replication.

Genes annotated directly (1):
- n4bp1.L (nedd4 binding protein 1 L homeolog): acts upstream of or within, ISS

Identifier: GO:0045071
Synonyms: down regulation of viral genome replication; down-regulation of viral genome replication; downregulation of viral genome replication
Parent terms: is a regulation of viral genome replication; is a negative regulation of viral process
Regulates: negatively regulates viral genome replication
